GO term: respiratory chain complex I
Species: Xenopus tropicalis
Database: Gene Ontology annotations
Description: Respiratory chain complex I is an enzyme of the respiratory chain. It consists of several polypeptide chains and is L-shaped, with a horizontal arm lying in the membrane and a vertical arm that projects into the matrix. The electrons of NADH enter the chain at this complex.
Identifier: GO:0045271
Synonyms: NADH dehydrogenase (ubiquinone) complex; NADH dehydrogenase complex (ubiquinone); NADH-Q oxidoreductase complex
Parent terms: is a NADH dehydrogenase complex; is a respiratory chain complex; is a transmembrane transporter complex
Aspect: cellular component
Evidence codes: IBA biological aspect of ancestor; IEA electronic annotation

Genes annotated directly: part of, IEA; IBA (15):
ndufa12 ndufa13 ndufa2 ndufv1 ndufa11 ndufv3 ndufa8 ndufa3 ndufab1 ndufs2 ndufb10 ndufv2 ndufa6 ndufs6 ndufb2

Genes annotated directly: part of, IEA (4):
mt-nd4l, ndufaf2, ndufb3, ndufs1

Genes annotated directly: part of, IBA (21):
ndufb5, ndufb1, ndufa5, mt-nd1, ndufs7, me1, ndufb7, ndufa10, ndufs8, ndufs4, ndufc2, mt-nd5, ndufa7, ndufb4, LOC100495196, ND3, ndufb9, ndufs3, mt-nd2, ndufb6, mt-nd4
